# amylin

Organism: Homo sapiens
Source: Harmonizome dataset GeneRIF Biological Term Annotations
Set type: biological term
Association: gene-biological term associations from literature-supported statements describing functions of genes
Measurement: association by literature curation

Genes (7):
- ADM (adrenomedullin)
- APP (amyloid beta precursor protein)
- BCHE (butyrylcholinesterase)
- IAPP (islet amyloid polypeptide)
- IDE (insulin degrading enzyme)
- JUN (Jun proto-oncogene, AP-1 transcription factor subunit)
- KTN1 (kinectin 1)
